Organism: Homo sapiens
Source: Probes & Drugs

Targets (19):
- POLB (DNA polymerase beta): biochemical pActivity 4.95
- L3MBTL1 (L3MBTL histone methyl-lysine binding protein 1): biochemical pActivity 6.05
- THRB (thyroid hormone receptor beta): biochemical pActivity 4.5
- TDP1 (tyrosyl-DNA phosphodiesterase 1): biochemical pActivity 4.5
- TGR: biochemical pActivity 4.45
- FFP: biochemical pActivity 4.45
- MAPT (microtubule associated protein tau): biochemical pActivity 4.95
- RAD52 (RAD52 DNA repair protein): biochemical pActivity 5.56
- KMT2A (lysine methyltransferase 2A): biochemical pActivity 4.85
- KDM4E (lysine demethylase 4E): biochemical pActivity 5.45
- FBXO3 (F-box protein 3): biochemical pActivity 4.75
- MDFA: biochemical pActivity 5.6
- MEN1 (menin 1): biochemical pActivity 4.85
- NR1I2 (nuclear receptor subfamily 1 group I member 2): biochemical pActivity 5.3; cellular pActivity 4.9
- SIRT5 (sirtuin 5): biochemical pActivity 5.44
- AMPC: biochemical pActivity 4.3
- RECQL (RecQ like helicase): biochemical pActivity 4.57
- MC4R (melanocortin 4 receptor): biochemical pActivity 4.38
- SKA: biochemical pActivity 7.03

Compound: metacycline
